Organism: Mus musculus
Source: MSigDB 2026.2.Mm, Mammalian Phenotype Ontology

Members (18):
Anks6, B9d2, Cfap45, Cfap53, Cfc1, Chtop, Dhx35, Dnaaf11, Drc1, H13, Lefty1, Npat, Pdzk1, Pitx2, Rpgrip1l, Setd5, Sh3pxd2a, Tcf7l2

Gene set: MP_ABNORMAL_AZYGOS_VEIN_MORPHOLOGY
any structural anomaly of the unpaired vein which in humans arises from the right ascending lumbar vein or the vena cava, enters the thorax through the aortic orifice in the diaphragm, and terminates in the superior vena cava; unlike humans, mice have a single and left-sided azygos vein that develops from the paired embryonic cardinal venous system and drains most of the right and left thoracic walls into the left anterior vena cava
Exact source: MP:0011569
